Signature: Colon_Iizaka02_162genes
Species: Homo sapiens
Database: GeneSigDB
Description: TABLE 2a-1 List of Up-Regulated Genes by Aspirin in SW480  SW948  and SNU-C4 * Unknown genes contain genes such as ESTs and hypothetical proteins  whose function is unclear.
Tissue: Colon
Study organism: Human
Platform: Custom cDNA Array
Source paper: PMID 11906190, Table2a-11

Genes (142):
LMO1 CDK19 THAP7 ZNF385A TNNI3 MTF2 CREBBP ETNK2 TOR3A IRF7 UBTD1 MYCN CRADD LSM7 BBOF1 TRPM4 ANO9 AVPR1B COL1A1 TBC1D10B IRF4 KCNJ3 EVI5L AL360181.1 HERC5
ZSCAN16 RNASE6 CLOCK SCN1B HOXC11 PLA2G6 NAT14 PSD G6PC3 MT2A ELAPOR2 MAGI2 BASP1 AP4S1 TYSND1 CLEC10A LY9 ACIN1 CRHBP SPAG6 SLC35G6 SLC49A4 ASTN2 NLGN2 INTS1
CD6 COL18A1 MPG PHLDA3 RPS6KA2 ZCCHC2 AL162731.2 TRAPPC6A LRP6 ZBTB4 C19orf53 ATP2A3 LTBP4 CYP26A1 SDS TIMM17B MT1X MOV10L1 SYT2 NACC1 ASIC1 CLPTM1 MMP14 PEMT EFHC1
MYL11 MIIP ST3GAL3 ACAP3 ACBD4 LRP1 PCDH1 ELMO1 CHN2 DENND5A ZNF37A ACOT4 RND2 GNLY CRACR2B HSF4 ADSS2 SPOPL CAPSL STRN4 SCFD2 PIN1 TMOD4 SERPINA3 MMP2
BBLN FAT3 XIRP1 ACP2 DKK2 TMSB10 HIP1 PACS1 WIF1 TP53I13 WDTC1 USP15 CDC42EP1 SLC39A8 KLK5 RABGGTA IGFBP2 ADISSP ACAN CLCN7 HECTD3 LOXL2 GRB10 TCIRG1 IFT27
INO80E MT1E CFC1 SLC22A8 RAB40C PITX1 SHISA4 SLAMF7 REEP6 TNNI3K TRAF6 BSG CCL19 MYPN TOP3B COPE CLIP3
